Organism: Homo sapiens
Source: Orphanet rare diseases and associated genes

Associated genes (1):
- ZNF148 (zinc finger protein 148): disease-causing germline mutation(s), PMID:27964749 PMID:36444493 PMID:37580113

Disease: Global developmental delay-speech apraxia-facial dysmorphism-limb and palpebral anomalies syndrome
Identifier: ORPHA:708178
Parent terms: is a Multiple congenital anomalies/dysmorphic syndrome-intellectual disability; is a Genetic multiple congenital anomalies/dysmorphic syndrome-intellectual disability
